# TMEM165-congenital disorder of glycosylation

Organism: Homo sapiens
Source: GenCC gene-disease validity submissions

Genes (1):
- TMEM165 (transmembrane protein 165): limited (autosomal recessive, Ambry Genetics); strong (autosomal recessive, Labcorp Genetics (formerly Invitae)) PMID:22683087 PMID:26238249; supportive (autosomal recessive, Orphanet) PMID:22683087; strong (autosomal recessive, PanelApp Australia) PMID:22683087 PMID:25609749; 2 more

Identifier: MONDO:0013870
